Organism: Mus musculus
Source: Gene Ontology annotations
Aspect: biological process
Evidence codes: IBA biological aspect of ancestor; IMP mutant phenotype

Genes annotated directly (2):
- 4930447C04Rik (RIKEN cDNA 4930447C04 gene): involved in, IMP PMID:27796301; IBA
- Brip1 (BRCA1 interacting protein C-terminal helicase 1): acts upstream of or within, IMP PMID:26490168

GO term: meiotic DNA double-strand break processing involved in reciprocal meiotic recombination
The cell cycle process in which the 5' to 3' exonucleolytic resection of the DNA at the site of the break to form a 3' single-strand DNA overhang occurs resulting in double strand break formation and repair through a double Holliday junction intermediate.
Identifier: GO:0010705
Parent terms: is a meiotic DNA double-strand break processing; part of reciprocal meiotic recombination
